Organism: Homo sapiens
Source: Enrichr library Rummagene signatures
Set type: gene sets mined from supplementary tables of open-access papers
Resource: https://rummagene.com/

Labelled down (160):
ABCD2, ACSS1, ADGRG1, AGO1, ALDH1A1, APC2, ARCN1, ASCL1, ATAT1, BCL11A, BHLHE22, BRSK2, C1QB, C8orf44-SGK3, CACNG4, CADM4, CADPS, CD1D, CD53, CDK2AP2, CDK5R1, CFL2, CNMD, CNOT2, CNR1,
CORO1A, CSF1R, CSF2RB, CTSC, CX3CR1, CXCL13, DACH1, DBX1, DCX, DLX5, DMRTA2, EDNRB, EGFL6, ELAVL2, ELAVL3, ELAVL4, ENY2, EOMES, ERMAP, F13A1, FABP7, FGD4, FMN2, FOS, FOXG1,
FRMD5, FSTL5, FYN, GDAP1, GFRA1, GPM6B, GREM2, GSX1, HAND2, HDAC9, HEMGN, HPGD, HSD17B11, ID4, IGFBPL1, INA, INSIG1, IRF2BPL, ITGB8, JAKMIP2, JAM2, KAT2B, KCNA5, KIAA0408, KIF21A,
LRRN1, LST1, LY86, MAF, MAP2, MAPK10, MDM4, MEGF9, MPPED2, MRC1, MTURN, MYB, MYT1, NAP1L2, NCAN, NEUROD1, NEUROD4, NEUROG1, NHLH2, NOL4, NSG1, NUDT21, OXCT1, PAK1, PARP9,
PDGFRA, PEA15, PGM2L1, PKIA, PKNOX1, PLCXD2, PNPLA8, POU3F4, PPP1R17, PRMT8, RAPGEF5, RBL1, REM2, RGS4, RHBDL3, RIPPLY3, RND2, RNF182, RNH1, RSPO2, RTN1, RUFY3, RUNX2, SANBR, SATB1,
SCARA3, SCG3, SCG5, SCRN1, SGK3, SHOX2, SKOR1, SLC17A6, SLC4A5, SPAST, SPATA6, ST18, ST8SIA4, STMN2, STMN3, STX3, SYT11, TAL1, TAL2, TBR1, TCAF1, TLCD4, TMEM26, TP53INP2, TSPYL4,
TTYH1, TYROBP, UBXN2A, UNCX, VCAM1, ZBTB18, ZCCHC12, ZCCHC18, ZMAT1, ZRANB1

Gene list: PMC7672319-mmc4.xlsx-ApoptosisMSigDB62 ORdeath-MARTORIATI MDM4 TARGETS NEUROEPITHELIUM DN
Study: PMC7672319
